Organism: Homo sapiens
Source: Harmonizome dataset Klijn et al., Nat. Biotechnol., 2015 Cell Line Gene Expression Profiles
Set type: cell line
Association: gene-cell line associations by differential expression of gene across cell lines
Measurement: gene expression by RNA-seq

High expression (823):
LOC100506469, PAK4, CAPN12, DNAI7, RAPGEF3, PSMD8, SIRT2, MRPS12, EIF3K, EID2B, TSLIG3C, ZNF599, SLC48A1, ECH1, USF2, SARS2, BHLHE41, ZNF302, EID2, POLR2I, ZNF527, C19orf47, NFKBIB, GGN, CRLS1,
COL16A1, PROSER3, YIF1B, PEF1, ZNF585B, STK36, ADPRS, CAPNS1, RBM42, HAUS5, ACTN4, SERTAD3, ZNF529, TOMM40, ZNF780B, SSPN, TMEM147, RASSF8, ZNF181, SUSD6, BBS12, ZNF565, ZNF850, ZNF546, SHKBP1,
CCDC146, LEMD2, PSENEN, TIMM50, U2AF1L4, PEPD, THAP8, LRFN1, FBXW4, PSMC4, TBCB, ZNF607, MRPS6, SIPA1L3, KMT2B, PDCD5, ZNF585A, MALT1, WTIP, ALKBH6, CATSPERG, ADGRB2, ZNF875, DYRK1B, CRIP1,
ZNF461, LIN37, PLD3, SUPT5H, MED29, ZNF780A, FBL, PAF1, ABCD4, COX7A1, PLEKHG2, ZNF571, SAMD4B, FGF18, KDM6A, WDR62, GRAMD1A, ZNF507, UQCRFS1, SLC16A8, LOC100506730, AKT2, ZNF567, RTKN2, GARRE1,
HDAC7, TSC2, COX6B1, TSSK3, C19orf33, CFAP410, AFDN, PDCD2L, ZNF260, LSM14A, ZNF420, SETD4, TPK1, SERTAD1, USP25, RAB11FIP2, LOC100129534, DMKN, ZFP30, LOC100293044, MYLK2, CEP89, ZNF133, ATP5PF, GAL3ST3,
KCTD15, COMMD1, RSPO1, POP4, ZNF436, SLC4A11, ZNF30, PELI1, SPOCK2, SLC25A34, TPRA1, SLC5A3, PAPSS1, SMAD6, DNM3, SAMD15, PPP1CB, AHDC1, APLP1, ZNF248, ZNF383, IDH3B, RINL, MT1F, MRAS,
MAP3K10, SPINT2, ITGB8, TMOD1, CCER2, PPP1R13B, GAPDHS, ZNF628, RPS16, ZFP14, GLIS2, PODXL, DPF1, DPY19L3, SCNN1D, CEP104, CCDC24, FAM50A, PCNX2, DCDC2B, GPATCH1, SYNJ2BP, ABLIM1, MAP3K21, DZANK1,
RAB17, TNNT1, TGM1, ETFRF1, ZNF146, URI1, ENPP1, C2CD5, TTC39C, POLL, CDKN1C, KLHL31, DPCD, LSM5, MUL1, CARNS1, KLHDC10, VIPR1, BMP1, PITHD1, QTRT1, NFKBID, SPON1, TSTD2, CMAS,
LAG3, ZNF566, NUAK2, PRMT2, PARD3B, KRAS, PTPN13, SKI, DXO, UBA2, CDK11A, SAV1, ZNF573, GPI, C19orf12, ETNK1, MYRF, CACNA1G, HS6ST1, ANKRD13C-DT, CAPZB, POMGNT1, PCED1A, AIF1L, MST1,
TNNC1, CCDC85C, MYL9, ERI3, CDK18, KCNAB3, NMU, GSTM4, CCNE1, ACTA2, NOAZFP, CDK11B, RER1, LRRC37A3, PHACTR4, TAGLN, GREP1, RPAP3, RASGRP4, MAP3K7, CCN2, PLXNB1, SLC2A12, IFNAR1, S100A10,
ARMCX6, MBOAT1, NOL9, BTRC, GLIS3, AMD1, PKNOX1, SLC23A3, SSC4D, WHR1, APBA1, MICOS10, FHL1, NPHP1, LOC728752, CTSV, FCF1, TSPAN9, YJEFN3, ARID5B, ZSWIM8-AS1, RHPN2, MSLN, FBXO17, CAPN10,
PRX, NYAP1, EIF4G3, COL18A1, SDHAF1, AGO3, DRC2, ZNF354B, HEATR1, REST, MYO15A, C1orf53, KPNA6, SBSPON, PLXNA3, MFSD2A, IQCN, HCCS, THBS3, ISOC2, TSPAN12, BOK, MORN1, DEGS1, LRRC47,
ARHGAP33, GPR137C, TOM1L2, PDE6B, EPHA2, S100A13, SC5D, MIR4709, THAP3, IQGAP2, CAMK2B, VPS16, SLC7A7, ANKMY1, PINK1, FAAP24, DISP1, ICA1L, GPR162, TNXB, RRAGB, PPL, MTR, RSRP1, PEX10,
LOC100507507, FAM193B, MSL3, UNC5B, WDPCP, LOC642852, FHDC1, RHBDL1, FTSJ1, DHDDS, SLC25A27, ATG14, ZMYM3, AMOT, PABPN1, NACAD, NOL4L, ESPN, SLC22A23, C1orf122, BCAM, ASPNAT, ZGLP1, ANKH, RC3H1,
SH2B1, ZNF571-AS1, AJUBA, FAM229A, L1CAM, TAF12, FAM234A, BCL2L2-PABPN1, CGN, BTBD19, KAT14, WNT2B, TLL2, EPM2A, ATG101, ANKRD27, SYNJ2BP-COX16, ATAD3C, IGSF9, GATD3, AGRN, ZSWIM8, SSR4P1, C2orf81, TSNAXIP1,
NPC2, PUM1, PARD6B, RIPOR3, AMH, WDR13, ACYP2, CDC42, FAAP20, ALDH7A1, GPX3, AFAP1L2, PURB, MIR641, MIRLET7BHG, PALM, CYP1A1, SKIC2, EXD2, NDUFA1, PAX8, ZNF177, PRIM2, C1orf159, UBE2J2,
HDAC9, ATP5PO, COL11A2, LAGE3, ICOSLG, MAP4K5, SLC9A3, RNF146, CSAD, DRD4, XPR1, CDKL3, TOGARAM1, CDC37, VASN, BLVRB, ZCWPW1, RAB6B, IL17RD, ZFX, UBIAD1, CELSR2, TXNL4A, PPIC, CAMTA1,
LDHB, EIF2B2, DNAAF3, C1orf35, LOC100653137, GMFB, PAQR6, ARK2N, MYL6B, MTFR1L, ZNF436-AS1, ATP2B1, RNF25, MDH1B, MTOR, GLS, HNRNPL, UBXN11, DYNLT4, EIF3G, THBS4, IFT43, CABYR, PIPOX, INTS11,
ARID4B, ATG5, DGLUCY, CDH23, ATG4B, VWA1, IQCC, PORCN, CCDC30, UBE2G2, AOPEP, DNAPTP3, C1orf198, SPTBN4, TMEM231, GFOD3P, LINC00339, ZYX, WDR25, PRRT3, CYP1B1, CEP85, WDR88, SLC25A29, GRAMD2B,
LIMS2, MYO18A, UROD, SLC37A3, USP48, RANGAP1, C20orf204, ZNF579, MLLT1, ZNF559-ZNF177, TMC4, FOXC1, TMED1, CD81, HOXA-AS3, LTB4R, OVOL3, UBE4B, TMEM151A, OSER1-DT, ZC3H7B, FAM229B, PRSS12, ANKRD13C, MGAT4B,
ANKS3, UBE2D4, LY6G5C, NDUFS5, PDPR, MIIP, EIF5B, AP5M1, SPRED3, BCAT1, PEAK1, VMA22, ASCC1, HIVEP1, SAP25, COX16, FIG4, PIGY, ARSK, PRPF40B, SLC25A3, PALS1, SHROOM3, ANXA4, GPN2,
TBC1D32, CCNL2, ZNF354A, TIMM21, AURKAIP1, CCNJL, ARL13B, SLC39A8, AKR7A2, ATG2B, DMAP1, SCD5, SLC35A2, FTX, SKP1, RIPK4, PNISR, WDTC1, DNAJC11, TMED4, ASS1, LSR, DRC3, CLK4, TPRG1L,
ADARB1, LRFN3, SENP1, DNAJC16, KRT80, ATP5IF1, LOC100268168, WRAP73, TAF9B, MT-TG, RNF39, COX7B, GRB7, ATP6AP2, TXK, EIF3I, FAT2, CRIPT, ARRDC3, PAXBP1, MRPL55, MEGF6, CP, TMEM240, GSTM3,
ID1, SPTB, DNHD1, SSC5D, LBH, SPG7, YBX1, CA11, LYPD1, GABPA, FDX2, CXXC5, DLST, RAD54L, RPN1, ZFYVE1, PLCD4, GPR39, SLC9A3-OT1, FUNDC1, STEEP1, TNFRSF25, RGS5, LMOD1, NHP2,
PPIEL, TARBP1, SMKR1, IFT57, SGPP2, SYNC, OLFML2A, LDLRAD2, DLL3, KREMEN2, TBX19, PILRB, DNM2, RYR1, PDLIM7, AMOTL2, SMAD7, TNFAIP2, SRRM1, DHRS3, FBXO42, BTG3, EYA3, LOC100130705, NDUFB2,
NEMF, MYH3, YTHDF2, MRPL32, KIF3A, LOC100507131, MYH7B, USP11, MIB2, MKNK1, COXFA4, FZD7, ZFP36, SAMD11, LCA5L, CCDC154, RBM25, C2orf92, BOC, TTLL9, POLR2J4, EIF2B1, SLIRP, RAP1GAP, NOC2L,
DICER1-AS1, KAZN, PEA15, CEBPG, BCL2L1, ABCB7, SPAG17, CCAR2, AMIGO2, DAPK1, LGALS8, TTLL3, HCFC1R1, COL9A2, LOC100506504, TMEM50A, TXNDC16, CROCC, FAM131B, EOLA1-DT, PGRMC1, CCNT2, SLC2A11, MGST2, ZNF684,
SLC9A1, TGFB3, H3C10, ORC4, ZC2HC1C, CEP290, RRP1, NID2, PPP1R12B, DYRK1A, CLDN1, TMEM182, TBCK, ZIC2, BLCAP, MEIS3, C5orf15, PACS2, LOC100131691, LYPLA2, TSPAN1, CRPPA, KIF26B, RPA2, VMA21,
NLRP1, SOX13, NSUN4, NEO1, UTP11, ARB2A, RBM38, DCAF5, HEMK2, PPP2R5A, PPIE, SNIP1, ADSS2, NDUFB2-AS1, USP45, NINL, AKIRIN1, CD47, ITGAV, SMPDL3B, SOAT2, FH, DNAL1, ABHD16A, ELOB,
ASB8, LOC100288152, PTMS, DNAJC10, HERPUD2, KCNC4, TRIP11, LAMTOR3, METTL25, C21orf58, ZMPSTE24, MYBPC2, PRR22, CLDN15, S100A1, CXADR, ZBTB40, OTUD4, INO80C, HIGD2A, MRPL53, PIGQ, PDXK, CCDC78, KCNH3,
CALD1, SEPTIN4, SCAF8, CHIC1, TM2D1, SLC2A6, PRKAR2B, PDE5A, LOC100289511, AREL1, BEX3, NPRL3, ALDH1A3, EDARADD, DLGAP5, ELOVL7, VCPKMT, YY2, PLEKHG3, EPS8L1, RGS11, LYRM1, ELOA, SIPA1L2, TRMT5,
MFGE8, LOC692247, ID3, PGAM2, TSNAX, ST7L, ZMYM4, MPIG6B, HP1BP3, SIRT5, SLC30A1, RASSF7, WASF2, RPGRIP1L, PAWR, RARS1, PDIA5, D2HGDH, CRIM1, S100A2, TRIM46, MAST2, CERT1, TOGARAM2, C6orf132,
STK11IP, PLRG1, EFEMP2, FERMT2, PLA2G12A, ASPHD1, LINC01061, TRIM41, NFYC, PPME1, C21orf91, ADM5, MT-TH, SLC12A2, ZSCAN5A, NUP133, NAXE, SNAPC1, MUS81, SUMO3, TMEM139, FUNDC2, AGTRAP

Low expression (755):
ZNF526, ZNF576, SLK, ERCC1, DMAC2, TEX2, MYPOP, EGLN2, RAB4B-EGLN2, GEMIN7, RPUSD4, BLOC1S3, ITPKC, ZNF574, LOC400099, MAP2K4, CCDC88B, POLR1G, ASB7, ZNF18, RSRC1, UBAC2-AS1, KCTD21-AS1, GSK3A, VPS51,
SP2, MESD, HDDC3, CCDC97, EXOC4, CCDC32, PIP4P2, HNRNPUL1, DPH6, CCDC61, TEN1, METTL23, LOC341056, AEN, TLNRD1, ZSCAN2, RPS17, SIGMAR1, LIN7B, USP35, MRPL46, GDPGP1, TMED10P1, TIRAP, RIOK2,
ZNF180, TBX21, TBK1, MRPL57, CHEK1, ZFAND2A, SUGT1P3, MIR3614, MIR943, WBP4, SMIM7, SNRPA1, EFCAB5, SLC71A3P, JMJD6, MIR1909, MARK4, RAMAC, TRIP4, DCPS, AZIN1, CIMIP7, METTL15, BTBD18, RPS19,
USPL1, ZNF512, PDE2A, SNORA50A, KCTD21, EIF3CL, UFM1, NTAQ1, NSMCE2, EIF1AD, SPCS2, ZNF22-AS1, ZMYM5, LMCD1, NUP58, OPA3, MRPS11, CYB561D1, CDK8, DLEU2, ZNF34, ZNF592, C19orf73, TMEM218, PPP1R14B,
KIRREL3, TBC1D2B, RAD21-AS1, EXOSC8, ZNF22, WHAMM, GSEC, LINC01140, ALG5, ZNF230, FAM86DP, MIR1306, LOC646626, VPS33B, KLHL25, MIR922, TYSND1, TPTE2P5, ZNF252P-AS1, SNX11, POLG, UBE2C, ANGPT2, SPRYD7, ZNF852,
MIR1227, NUDT13, GARIN5A, CYB5R4, SUPT20H, PKDREJ, MTRF1, RBAK-RBAKDN, RPL21, RPL23AP7, POLR1D, FBXO46, SNORA9, EMC10, ZNF101, SELENOS, PPP1R9B, ORC1, ST20-AS1, MON1A, CRTC3, C15orf40, SNAP29, SRPRA, NARF,
ACTRT3, LOC344967, CCDC9, QNG1, CDC26, VASP, PRR19, SAP18, UBXN2A, RAD23B, ZNF398, ZNF225, PDE8A, GHDC, DNAJC17, RSAD1, AKNA, SYMPK, ZHX1, MED19, TRIM4, MTFR1, PPP6R3, LINC00910, SNORD12C,
ZHX1-C8orf76, TMEM145, RTN2, PPM1L, WASHC5, PDS5B, HMGXB4, TOR2A, MIR4647, ANP32AP1, SNORD37, HNRNPF, IFI30, SIRAL1, ROM1, MTMR6, TRMO, GNE, COLEC11, SMARCD2, BATF2, PSPC1, VPS26B, DET1, TRIM59,
N4BP2L2, CAB39L, PAFAH1B3, ANKRD13D, PEX11A, ZNF710, LOC646214, SNORD45C, MTIF3, TTC9C, IPMK, FAM86JP, GIPR, NCAPD3, PMS2, LOC100131347, SNRPD2, STAR, NABP2, PATL1, CLPTM1, GTF3C2-AS1, OPLAH, LOC100506713, ZNF296,
FBXO3, SH2D4A, MPHOSPH8, MIR621, SLC68A1, GNA13, GGACT, UQCC3, TTLL11, ANP32CP, DEDD2, MIR4723, EFL1, ST20, SBF2-AS1, HMGA1P4, GTSE1-DT, CIDEC, RSBN1L, TCIRG1, AUH, MRPS31, NFIL3, RAD51D, C9orf85,
METTL2A, TRPM7, ARID3A, LYSMD4, ZNF227, APTR, EI24, USP12, RNFT1, TPST2, LRRC57, LOC100506562, ZNF226, RAB4B, SNORA3A, PAXIP1-AS2, PUS3, ZNF575, IFT88, WDR73, MGC16275, B9D2, CANT1, MIA-RAB4B, CALCOCO2,
SPAG9, MIR639, UQCRH, SNRPA, EML3, SLC7A1, TIPIN, CEP72, PRDM10-DT, TTLL13, ABHD2, SKA3, AMPD1, PROSER1, COQ8B, ZNF696, ZNF552, USP50, CAPN11, DHRS13, STAG3L4, RABGGTB, MCEE, XRCC1, RPS6KB2,
RFC3, ZNF143, GTF3A, LRRC28, ZNF706, ACAD8, FAM86C1P, MAPK6, MLX, SNX17, TMEM18, IRF2BP1, EXOSC5, TICAM1, FAM222B, PELI3, FAM149B1, TRIM25, ZNF746, SNORD36B, KAT7, RNF6, AKAP11, KICS2, SNORD125,
GPATCH11, SNORD24, LSM12, SHOX2, PEX16, ERCC6L2, ST3GAL4, UBR5, NUP210L, EML2, TM2D3, ZNF45, SF3B2, GOLGA1, MRPS7, HDHD5, FAM53B, REX1BD, TCEANC2, RPS6KB1, LINS1, C1GALT1, POTEKP, PRECSIT, ZCCHC4,
SNORA27, UNC45A, DPP9-AS1, CYB5R5, C17orf58, LIPE, LRRC37B, OGG1, SDHAF2, SELENOM, TZMP1, ZFAND6, CACNA1A, GRB2, CMA1, MIR4315-2, SNORA23, HSD17B1, DCST1, HPCAL1, SCAPER, APTX, TVP23B, TANGO2, DENND4A,
POTEF, C8orf82, TMEM101, NUDT8, EXOC3L1, H2AJ, NELFB, PCYT2, MIR4315-1, XPO4, RPL7, MIR3653, SANBR, MIR548D1, AP5B1, LOC100128105, ZBTB3, YIPF1, SEC11A, IL17RA, ECD, GEMIN2P2, PCF11, ARHGEF7, HIBCH,
NME6, GLE1, IRF7, PSCA, SLBP, SMG9, NAPA-AS1, TUT7, SNORD15A, NOMO1, LOC100294145, C12orf60, GTF2B, ECSIT, THAP12, LOC100132272, RABEPK, TPCN2, USP3-AS1, CABP7, RNF216P1, HSP90AB3P, CDC42SE1, ACTMAP, GANC,
FOXRED1, AP4E1, TRUB2, PIK3R2, CCDC43, YWHAG, LRRC37BP1, ASAH2B, RRM2, EIF3J-DT, LOC100506544, ZC3H10, LRRC46, SRP68, PPP1R37, MIR3618, SEMA4B, SLC7A6OS, FANCI, RPEL1, TATDN2, COIL, CNTF, DYNLL2, MRPL58,
EMILIN1, ABHD17C, PFN4, TMED3, SART1, LOC440028, HMGB1, SLC26A6, EEIG2, ZNF233, BTBD1, ZNF404, MED26, PGM5P2, ETV3L, INIP, GOLGA6L5P, ARHGEF1, UBE2O, CYRIB, TCEA1, QPCTL, SPAG4, XPA, COA4,
MORF4L1, SNORD36C, NBR1, AP2A1, METTL2B, HACL1, LOC100130331, IREB2, NUMBL, C8orf76, SNORD18C, CCDC134, PABPC3, TICRR, PCGF6, VPS11, SNHG15, NEDD4, SELPLG, OVGP1, BABAM2-AS1, ZNF609, CSNK1G1, AURKB, NME3,
ANKRD49, CHRNA3, KBTBD7, THSD1P1, GRAMD1B, SRRD, LCT, TMEM60, VCF1, PIM3, HSP90AB2P, SNORD25, TEX19, NSUN3, IRGQ, LOC407835, MIR937, TMEM151B, LOC391322, PITPNM2, ETHE1, PXMP4, ERCC2, VCPIP1, ZNF222,
CSGALNACT1, AMBRA1, PHLDB3, PRC1-AS1, PDE6D, ELL3, ADCY10P1, LDAF1, RNF5P1, ZMAT5, TAOK3, TRIB1, RPL18A, MCM4, RAB14, EFCAB7, ST20-MTHFS, AIFM2, TBC1D31, UBQLN1, YBX3P1, ZNF212, TNFRSF10D, MIOS, PRDM10,
SLC10A7, ZDHHC6, GRK5, INO80, EIF2AK1, LPIN3, RNF13, IER2, INTS8, CHRAC1, FBXO22-AS1, MTDH, DRAM2, MEF2A, RPL19P12, E2F6, PI4K2B, GAS6-AS1, KIAA1958, TIMM10, TIGD3, CD58, MRI1, NR1H3, RPUSD3,
GRK3, MIR4707, SLC25A15, TMEM91, ZNF221, ARAP1-AS2, C11ORF48, TRMT44, CISH, TRAF2, AGAP2, BRCA2, JMJD1C-AS1, STIP1, MRPS28, OGFOD3, VCP, UQCRHL, SLC39A11, BLOC1S4, SNORA17B, ALKBH8, FAF1, PPP1R35, C3orf18,
UQCRBP1, INAFM1, BLM, NEU3, MSMP, TRIM26, KBTBD6, PLEKHF2, PA2G4P4, SNORA21, TRMT10B, RCE1, BCL6B, PDE4B, AGAP2-AS1, ZDHHC20, ABCA11P, SUFU, IL27RA, TAS2R19, EHBP1L1, PAK1, HARBI1, ZNF624, SLC25A32,
SNORD45A, ZFYVE19, TMEM183BP, UPB1, ZNF876P, MIR632, HYLS1, XRRA1, ZNF267, HYKK, OGFRL1, CLP1, QSOX2, PPP1CA, MED30, CDK12, MIR4263, LYN, MAP4K2, DNAJC9-AS1, TUBGCP3, LOC100507217, RGS16, ZBED4, ARIH2OS,
GALK2, RNASEH2C, PWWP2B, NET1, TEX30, LOC642423, SLC4A1AP, C8orf44-SGK3, NUP85, GUSBP15, PBLD, BANF1, CDADC1, NAALADL1, HERC2P10, PTRHD1, SLC35G1, ARPIN-AP3S2, POU2F2, KLF16, STN1, TTLL12, HNRNPA3P1, CENPO, CIB1,
TMEM70, DUS1L, BORCS6, PARVA, ARPC4, LOC100133315, GTF3C2, MTHFS, POP1, SCAND2P, THYN1, SETX, NECAP1, LOC100131373, SNORD15B, MUC12, CSPP1, ZNF283, LINC01347, PRC1, ADGRF3, NRXN2, SNORD14A, ARHGAP32, DLEC1,
SNORD35B, SORD, ACRV1, LOC113230, TAB1, C22orf39, PAN3-AS1, OSTF1, COG6, EIF1, MEI1, NAA60, TKT, MLXIP, ADM, STARD3, LOC100652894, SUPT7L, RFWD3, CYP3A5, SNORD26, NAGA, PRKCE, SLC7A6, RNF111,
MIR4687, KTI12, LEO1, MAPK12, TACR2, CRLF3, CCNE2, SNORD54, ATP6V1C1, CALML4, ZSWIM4, SIRPB2, NINJ1, MIR635, SOCS2, ZBED6, RUNDC1, PITX1, ZFAND1, NCKAP1L, DYNC1LI1, SNORD12B, GALK1, DEMA1, KIAA0513,
GABPB1, CRAT, PHF2, LOC440300, BAX

Gene list: KLE
